Ganglioside GM2 (d18:0/18:0)
Homo sapiens, Harmonizome dataset HMDB Metabolites of Enzymes

Link: http://www.hmdb.ca/metabolites/HMDB11897
Set type: metabolite
Association: protein-metabolite associations by manual literature curation
Measurement: association by literature curation

Genes (44):
- B3GALT4 (beta-1,3-galactosyltransferase 4)
- PIGL (phosphatidylinositol glycan anchor biosynthesis class L)
- PIGC (phosphatidylinositol glycan anchor biosynthesis class C)
- NEU3 (neuraminidase 3)
- CD1D (CD1d molecule)
- PIGO (phosphatidylinositol glycan anchor biosynthesis class O)
- PIGP (phosphatidylinositol glycan anchor biosynthesis class P)
- CD1A (CD1a molecule)
- PIGX (phosphatidylinositol glycan anchor biosynthesis class X)
- GLTP (glycolipid transfer protein)
- GPAA1 (glycosylphosphatidylinositol anchor attachment 1)
- PIGY (phosphatidylinositol glycan anchor biosynthesis class Y)
- PIGV (phosphatidylinositol glycan anchor biosynthesis class V)
- PIGB (phosphatidylinositol glycan anchor biosynthesis class B)
- GBA2 (glucosylceramidase beta 2)
- GBGT1 (globoside alpha-1,3-N-acetylgalactosaminyltransferase 1 (FORS blood group))
- NPC2 (NPC intracellular cholesterol transporter 2)
- PIGM (phosphatidylinositol glycan anchor biosynthesis class M)
- GLTPD2 (glycolipid transfer protein domain containing 2)
- PIGQ (phosphatidylinositol glycan anchor biosynthesis class Q)
- PIGH (phosphatidylinositol glycan anchor biosynthesis class H)
- ST3GAL5 (ST3 beta-galactoside alpha-2,3-sialyltransferase 5)
- PIGG (phosphatidylinositol glycan anchor biosynthesis class G (EMM blood group))
- PIGN (phosphatidylinositol glycan anchor biosynthesis class N)
- PIGS (phosphatidylinositol glycan anchor biosynthesis class S)
- CD1C (CD1c molecule)
- CPTP (ceramide-1-phosphate transfer protein)
- PIGK (phosphatidylinositol glycan anchor biosynthesis class K)
- PIGA (phosphatidylinositol glycan anchor biosynthesis class A)
- ST8SIA1 (ST8 alpha-N-acetyl-neuraminide alpha-2,8-sialyltransferase 1)
- PLEKHA8P1 (pleckstrin homology domain containing A8 pseudogene 1)
- B4GALNT1 (beta-1,4-N-acetyl-galactosaminyltransferase 1)
- PIGZ (phosphatidylinositol glycan anchor biosynthesis class Z (Gwada blood group))
- GM2A (ganglioside GM2 activator)
- LBP (lipopolysaccharide binding protein)
- B3GALT5 (beta-1,3-galactosyltransferase 5)
- PIGU (phosphatidylinositol glycan anchor biosynthesis class U)
- PIGF (phosphatidylinositol glycan anchor biosynthesis class F)
- PIGT (phosphatidylinositol glycan anchor biosynthesis class T)
- PIGW (phosphatidylinositol glycan anchor biosynthesis class W)
- B3GNT5 (UDP-GlcNAc:betaGal beta-1,3-N-acetylglucosaminyltransferase 5)
- PLEKHA8 (pleckstrin homology domain containing A8)
- CD1B (CD1b molecule)
- CD1E (CD1e molecule)
